Transcription factor: ZFP3 (ZFP3 zinc finger protein)
Species: Homo sapiens
Database: ChEA3 tissue library, urinary
Content: genes co-expressed with the factor in samples of this tissue

Co-expressed genes (300):
ZMAT1, MTMR10, SECISBP2L, PCMTD2, SPATA13, GPRASP1, SH3BGRL, ARHGEF3, NEBL, CTDSPL, ARSD, COL4A3, TRIM2, CLMN, CLCN5, RNF38, NRIP2, VAV3, BLNK, FZD4, SOS2, DEPTOR, KCNJ16, NAPEPLD, PLA2R1,
MYO6, LGR4, RBPMS, THSD7A, TMEM213, SCIN, BRD10, COL4A4, MARF1, CADPS2, TXNIP, RALGPS1, MTURN, BICRAL, TBC1D1, NPNT, MECOM, CCNI, CTSO, CLIC5, NPM1P25, CCDC198, PTPN3, KANSL1L, ZNF10,
RBL2, PCMTD1, STX7, TMEM245, ANK3, EMCN, PPM1A, KIAA1217, LMBRD1, EPM2AIP1, HIPK2, ZNF132, DNAAF9, TBC1D5, ADD3, KRT8P28, CXCL12, TRIP11, RBM47, RCOR3, GPRC5B, ABLIM1, TRIM44, TJP1, COBLL1,
CTDSP2, IGIP, KCNJ1, AK3, TMX4, ZNF135, ARHGAP6, MAPK10, ARRDC3, ZMYND11, MAGI1, LHFPL3, NDFIP1, RIC3, NCOA1, ZNF44, SEMA6D, KLHL3, TGFBR3, TMEM52B, ESRRG, TFCP2L1, AKAP9, TRIB2, HNF1B,
CD164, MAML2, PIK3C2G, CCDC178, RNF150, MBNL2, TSC22D1, GALC, IFT88, SNX1, TSC1, HGSNAT, CC2D2A, SELENOP, SMAD4, EDNRB, SNX29, ITM2B, VN1R85P, LNX1, MT-CYB, ARHGAP24, ST6GAL1, ERBB4, ANGPT1,
KAZN, ZNF441, PABIR1, ZBTB44, RIMBP2, ZNF354C, TRAK2, PIK3C2A, MAGI2, RP13-213K19.1, TSPAN12, MAN1A1, ADHFE1, RAB5B, FAM107B, NFAT5, ZNF671, CASD1, ZNF704, NPHS2, DAZAP2, PODXL, SYNE1, NUDT4, PDE3A,
MST1L, SIM1, RP3-389A20.5, SNRK, SCNN1G, RCBTB2, SETBP1, LEPROT, NEDD4L, LRRK2, WDFY3, TGOLN2, SLCO4C1, ZNF83, DGLUCY, AP5M1, APBB2, POLI, WASL, FNDC3A, ASPA, FGFR2, LIFR, BACE1, TMEM106B,
KBTBD11, CALCOCO1, TIA1, AFF1, NME5, GAB1, WDR72, PAPPA2, FBXL4, REEP5, MOB1B, FGL2, PLPP1, ITGA9, AIF1L, FAXDC2, DAB2, ZNF415, ECM2, VPS36, TNS3, PTPRO, NR3C2, RNF180, ACP3,
FRMD3, SEL1L, MEF2A, BMPR2, INSR, CHD9, KMT2E, PALS1, PRKAR1A, CGNL1, TLDC2, PTPRG, EFCAB14, TCF12, SERPING1, ARHGAP18, BAZ2B, CRY2, PARD3B, TBCK, CLDN19, FBLN5, GNAQ, SPOCK2, FAM111A,
ZBED5, CA12, NPY6RP, RFX3, ABO, DPY19L2, MINDY2, ATP6V0A4, ZNF641, GOLGA8N, ANKRD12, ZNF33B, PHYHIPL, BCL2, MITF, DDAH1, KIF13B, CASR, ARNT2, GTF2IP1, RP11-690D19.4, TMEM260, PATJ, LGALS8, PAQR5,
NPIPB5, TCAIM, GLG1, CYP4V2, CPED1, IQCK, MKLN1, TFEC, UTRN, RP11-568K15.1, MLH3, HNMT, C5, GUCY1A1, GTF2IP4, HBP1, CPT1A, ARHGEF12, CREBL2, AKAP11, TMT1A, PCM1, RCAN2, RERE, NHLRC3,
TRHDE, ARMH4, CLDN10, CPQ, LRCH1, PAX8, MAP3K1, MSI2, SPPL2A, ZNF280D, CHL1, PLPP3, PLEKHA1, ACACB, NFE2L2, ZNF252P, SLC5A8, SERINC1, SLC38A11, BNIP3P30, TTC17, TCF21, UBE2V1P1, KLHL24, ZNF69
